positive regulation of cellular protein metabolic process
Homo sapiens, Harmonizome dataset GO Biological Process Annotations

Any process that activates or increases the frequency, rate or extent of the chemical reactions and pathways involving a protein, occurring at the level of an individual cell. (Gene Ontology, GO_0032270)

Link: http://amigo.geneontology.org/amigo/term/GO:0032270
Set type: biological process
Association: gene-biological process associations from curated gene annotations
Measurement: association by literature curation

Genes (1127):
CD36, PAK1, CYCS, GHRL, PRKAG1, ARHGEF2, MMD, UBE2E1, CSNK2B, CASP10, GDF1, CD28, OGT, MIF, CLCF1, GAB1, LYN, SERPINB3, ERBB4, ALK, ASXL2, TGFB1, ARNT, SMC5, PRKAR1A,
WNT7B, NLRP2, EIF5A, RIPK2, PRKCZ, ADCY1, ITLN1, PDCD5, HSPD1, CSF1, GNG3, PSMB8, CASP1, BAD, VANGL2, C1QBP, TSPYL5, MET, PPARGC1A, RAPGEF3, DNAJB11, CTSH, CCN1, GCG, PTK2,
TAB3, ADCY5, NEK10, KEAP1, AIM2, PAK2, FGF13, PHF19, SRPRB, RACK1, NCK1, RAMP1, SEC31A, NCOR1, F3, UBE2L3, ARAF, HPX, ANGPT4, UBE3A, MMD2, MAS1, HTRA2, CD74, GDF2,
IST1, PMAIP1, DTHD1, IGF2, PSMB3, PRKD1, FPR1, GBA1, TNFSF15, WBP2, FGFR3, NCKAP1L, MAPK11, AFAP1L2, INHBA, KIDINS220, CTBP1, PTK2B, WNT11, PSMC6, SOX9, KAT5, ARID5A, TNF, ARL6IP5,
NODAL, TNIK, PSMB7, FN1, PSMB2, FGF4, UHMK1, RPTOR, IL6R, GDF3, NDUFA13, EDEM1, NIPBL, SRCIN1, RGCC, SYK, BTRC, IL23R, AVPR2, JAK2, TSPYL2, CCR7, AIMP2, CDKN1A, IL20,
PSEN1, TAB1, RAP2B, CIDEB, TBC1D7, AXIN2, PLA2G1B, LPAR2, PML, FLCN, NRG1, CDK2AP1, NLRP12, MUSK, DLC1, EDNRA, CCNQ, MDFIC, SIRT2, COA8, BMP8A, CD24, NUPR1, PLAUR, BRD7,
TERF2IP, UBE2N, GOSR2, SAA1, SUMO3, EREG, RPS6KB2, RSPO1, RBMS3, DIRAS2, SMYD3, ITGB1, VTN, SOD1, CDC27, CUL1, PRKACG, ADORA1, LIF, ARFGAP1, FKBP14, FASLG, S100A12, HES1, RBPMS,
XDH, ELAVL1, POLR2G, EGLN3, PRKCA, CRADD, BRMS1, CTDSP2, CAPRIN2, PDIA5, MTA1, SBK2, TRIB2, TPX2, IL31RA, MAP2K4, TRAF4, IRAK1, EFNA5, LPAR1, PIN1, LIN28A, RNF111, MAPRE3, CDK5RAP3,
TNFRSF11A, RXRA, GFPT1, ATG10, TRIB3, BCAR3, C5, SFRP2, CCL19, PSMB1, RAC1, PPP2R3C, PPP1R16B, PSMD2, WNT5A, OPRD1, SEMA7A, HSPBP1, DAPK1, MAPKAPK3, PIK3CB, TP73, ASNS, HAX1, BCL2,
PROK1, NTRK3, EZH2, IQGAP1, AKIRIN2, ABI1, BIRC7, FAM162A, C1QTNF2, NEK1, CDC42, CD80, IGF1, FANCI, UBA52, P2RY1, UBE2V2, MOS, FGF18, NR1H3, AVPI1, IFNA14, PSME2, GAS6, LPAR3,
UPF3A, SASH1, ASPH, CARTPT, DYNAP, AGTR1, CD4, GPRC5B, NFE2, DVL2, JTB, DDR2, IFNA8, CHP1, DVL3, MAP3K10, PRKAR1B, MAP3K12, MAPK12, ZFP91, TAF1, PIAS3, NLRP1, PPP2CA, TPP1,
NOX4, FBH1, LACRT, UBE2C, PREB, NR1H2, LPIN1, MAPK3, ISL1, IL11, PDCD2, ATP2B4, ADD1, ZP3, SOX7, ROBO1, SYMPK, CAV3, BCL3, PTPN11, PTPRC, MTCH1, IL4, UBC, KDR,
PRR16, FZD8, DIRAS1, LMNA, ANGPT1, IL6, WNT1, CRK, MAP3K8, TFAP4, RAF1, CCNY, MAPKAPK5, ADRM1, ATF4, PLCE1, OSM, BIRC3, CAMK1, SPDYA, COP1, NRP1, SERP1, ENG, TLR4,
CALR, PSMB11, MAP3K11, SEPTIN4, ADRA2A, NTF3, BCL2L13, IRAK2, TGFB2, MAP2K5, CCDC88A, PIAS4, LRP8, HSPA2, PLK3, IL24, COA3, SART3, MDFI, HSPE1, INHA, ATG7, RAD50, MADD, DAZ1,
PROX1, IFI16, NDFIP1, TNFRSF1A, CDK1, RIPK1, PRKACB, CR1, SLC27A1, CASP3, WFS1, DOK7, IFNA6, FZD5, BCL2L11, CRH, IFNK, MEFV, EIF2AK2, PPP2R5A, MAP3K6, PRELID1, CASP8, MAPK15, ICAM1,
CTF1, CSPG4, CSF3, BOLL, IL13, JDP2, NDFIP2, AURKAIP1, TOLLIP, OGA, SAMD4A, FGFR4, GDF7, POLR2D, LARP1, ANAPC5, DYRK1A, ITGA1, RPS6KA5, LRRN3, UBE2S, NAP1L2, P2RX1, PELI2, INHBB,
CDC16, IL18, CD44, SPHK1, SHC2, AKT2, SPAG9, HYOU1, FBXO5, AKTIP, BMP8B, PINK1, IL5, PSMD5, MUL1, STK4, NIBAN1, ARFGEF1, ZFAND2A, MAVS, GRM1, EGFR, CARD8, CASP7, PAX7,
PLPP3, ANAPC2, LTF, IFNW1, CREBL2, TEK, PKD2, NOD2, PAIP1, PROM2, HERPUD1, SHC1, TNFSF11, PABPC1, PSMD12, PARK7, BOK, MAPK14, EIF2S1, PSMA3, PXN, ADORA2B, MAPK8IP3, VEGFC, MAGI3,
PIDD1, HNRNPD, FKBP1A, MAP4K5, MUC20, IFNA17, PLK1, PSMB5, PIK3CG, SNX9, MAP2K3, NFKBIA, CAV1, WNK3, PRKAR2A, BCL2L10, PTEN, PLA2G10, SENP2, IFNA5, INHBE, UNC119, MAGED1, PPP1R7, KITLG,
FGFR1, FOXL2, EDN3, STRADA, BMP5, FADD, TRIM32, ADCY7, MDM2, AGT, ADAM9, MSTN, TNK2, GDF5, NPTN, BMP6, VEGFA, BAX, DVL1, FBXO22, ITGB1BP1, MAP3K21, HDAC4, IL6ST, ANAPC10,
ITGB3, EIF5AL1, INS, ADCY2, ANP32B, ARL2BP, ACVR1, IFNA2, CAMP, TRAF2, FLT4, CDON, PRKCD, FOXP3, PSMA5, DUSP26, CALCA, EEF2, IFI27, RIPK3, DNAJC3, MYB, LAT, CCNK, RASGRP1,
CUL7, PSMD10, STK3, HES5, KLF4, THBS1, ANKLE2, CYFIP2, LRRK1, IMP3, DRD2, TXN, RWDD3, NLRC4, ATG14, XBP1, ANAPC11, LARP4B, CLIP3, STK11, LEFTY1, IL15, MAP3K5, GADD45G, PSRC1,
GDF10, FNTA, SOCS5, MAP3K19, EPGN, NTRK1, NOS1AP, ANAPC1, IL3, CD3E, EIF2AK3, MAP3K15, TNFRSF10A, MPV17L2, TNFRSF14, RB1CC1, PSMD3, CRIPTO, UCN, CLU, RASD2, SNAI2, IL12B, PDIA6, JARID2,
ECT2, CRKL, ILK, APAF1, BMPR2, LATS1, ZP4, KRT17, ACVR1C, HDAC3, MLST8, SOCS4, PRKD2, NPM1, FZD1, GDF6, UACA, EIF4A3, RPS9, NEURL1, PCOLCE, PSME3, GPER1, KISS1R, MTF2,
ELANE, TLR9, RAP1A, MAP4K1, ACVRL1, CTNNB1, ATF6, RAPGEF1, FLT3LG, ATP5IF1, EMP2, RAP2C, TOPORS, PSMB4, CCDC22, PRR5, WNT3A, MBTPS2, DNAJB9, HSP90AB1, ANAPC7, CDC25B, MAP3K4, HGF, THBS4,
IFNL1, TAOK1, AURKA, NEK5, ITGA2, CCL2, PIAS1, TLN1, PYCARD, XIAP, EIF2B5, PDCD10, DAB2IP, TAOK3, PDE6H, NRG3, PSMB6, DLGAP5, IL34, RASSF5, DRD4, NRAS, DLG1, CXCR4, ANAPC4,
SOX4, INSR, LEP, RBM3, FURIN, MEF2C, DISC1, PASK, PSME4, GSK3A, PPM1F, FIS1, GDF11, PSMA6, PSMA1, EXTL3, ALOX12, PARP16, APP, EDNRB, CD81, PRKAA1, IFNA4, SRPRA, PSMA7,
CSF1R, ERBB2, STUB1, HRAS, FGF2, TP53, MAPK10, CXXC1, RARRES2, CXCL8, NSUN4, MST1R, IFNB1, SPRY2, TBC1D10A, ADCY8, BMP4, CHI3L1, SPRTN, MAP3K2, PDGFRB, MT3, RPS4X, GRM4, SH3D19,
UBE2D1, COMMD1, SUMO1, PRR5L, RELN, BAG4, DDX11, BMP2, HTR2A, BCAP31, KRAS, SLC51B, KIF14, CASP8AP2, PPP1R15A, RTF1, DNMT1, PSMA2, USP5, HFE, SNX33, IFNA7, PLA2G6, DAXX, CRLF1,
ERCC6, PSMB9, TGFBR1, COL4A3, KMT2A, NRK, PRLR, TPD52L1, GUF1, TRAF7, ERBB3, RAPGEF2, PSMD6, FRS2, PDE5A, GCLC, CAB39, MAP3K14, CTR9, SMAD7, IL21, PSMD4, VCP, IKBKG, GDF9,
PRKACA, MYDGF, EPO, MARK2, MAP3K1, PIWIL2, PSMC5, HACD3, FZD10, NGF, CDK5R2, TRAF6, PSMD14, PSMD11, IFNE, PLCG1, MAPK9, ARRB1, H1-5, MAP2K2, PSMB10, SVIP, TGFB3, MMP14, CDC26,
NSMCE3, WIPI1, FZD4, ACSL1, FBXL5, ADCYAP1, SUMO2, TENM1, SEMA4D, BMP7, HIPK2, GADD45B, BDNF, CSK, PTPN1, PRKN, ADRA2B, PIK3R6, RPS27A, ATF3, NUB1, TOM1L1, RPS27L, BCL10, HSP90B1,
CCL5, CDK5R1, GREM1, EED, LCK, CDK5, SMURF1, ARRDC4, ZBTB17, PSMC4, NKD2, PYM1, DAP, TNFRSF1B, IFNA21, IGFBP1, CASP9, PELI1, GSN, RCHY1, MAD2L2, EHD4, PDGFA, ZEB2, AHRR,
SIRT1, FBLN1, ACER2, ESPL1, LEFTY2, RNF180, KCNE2, EIF5A2, CDK4, TNFSF10, PDE6G, ADCY4, FBXW7, RICTOR, MAP4K2, F2R, RPS6KA4, PICALM, KDELR3, MAP2K1, MBTPS1, PIK3R5, DAB1, CIB1, RNF20,
KIT, TAOK2, PSME1, CNTF, CTSC, RPS6KB1, GATA1, LRRK2, TREM2, TBK1, ITGA5, PAXIP1, UQCC1, GNAI2, SNCA, IL2, YBX3, CCL21, DNMT3B, PCOLCE2, TRIM67, SMPD1, PHF1, SREBF1, ARRDC3,
MAP3K7, PAXBP1, FCER1A, PHIP, MALT1, CHRNA3, CCNB1, MAP2K6, UHRF1, KNDC1, PSMD7, UQCC2, FLT3, DCTN1, MYC, NLRP3, ADCY9, SYVN1, ACE, DAB2, BMP15, FGF19, TRADD, PSMA4, BMPR1A,
EDN1, DIABLO, PDPK1, ANXA2, NRDC, SENP1, IL12A, FAS, FBXW11, DDX3X, CCN2, CASP14, DOCK7, PSMC1, ABL1, CCND2, RUVBL2, SQSTM1, CSF2, PSMA8, PERP, RB1, NKX3-1, IQGAP3, RALB,
MAGEC2, NBN, PSMD9, IL33, APOE, CASP2, MAP3K20, HSPA5, ADRB2, SKP1, STIL, PDGFC, DDRGK1, EGF, ADRA2C, PAK3, EPHA4, CIRBP, BID, IFNG, STRADB, PLK2, HDAC2, YIF1A, AIF1,
HTR2B, IFNA16, TRIB1, ADIPOQ, CDC20, OSBPL7, CLSPN, FGF10, MOB2, SSR1, PRKAG2, PKD1, ALS2, LAMTOR2, TNFRSF10B, TICAM1, RNF40, PSMD8, MAP3K3, PTPA, AJUBA, CLN6, TLR3, SKIC8, SDC4,
P2RX7, CNEP1R1, ACVR2A, GDF15, PACSIN3, CENPE, VAPB, AVP, ADAM8, FNIP1, DBF4B, AKT1, ADCY3, PKN1, TLR6, CD40, CEBPA, AXIN1, ANG, COPS8, SLC11A1, UPF3B, CPEB3, CUL3, FIZ1,
ACADVL, FNDC1, MAPKAPK2, PDGFB, SMAD4, FZR1, PSMC2, HMGB1, PDCD6, VLDLR, NOD1, USP16, GRM5, MEN1, NSMCE2, TATDN2, FGF1, BARHL2, TBX1, HIP1, CSNK1D, ERP29, REST, ARRB2, NSMF,
NOS1, TGFBR2, ACVR1B, ATP6V0D1, CFLAR, CCK, PFN2, PSMD1, GADD45A, MRE11, DBNL, PIK3CA, FNIP2, CCND3, C3, IFNA10, DAZL, FLT1, ACVR2B, BRAF, IL1B, ERN1, ADCY6, KLHDC3, GPLD1,
MTOR, GSK3B, KHDRBS1, YWHAB, CARD14, INHBC, TGFA, DMRTC2, IFT57, IL1RN, SNW1, PRKAR2B, PRICKLE1, GHR, MAP2K7, CDK9, SRC, EFNA1, PROK2, BIRC2, CAPN3, MAP3K13, DDIT3, CDC23, PPARG,
PSMF1, BBS7, NTRK2, TTK, PCSK9, IL23A, CDC14B, S100A8, TNFAIP3, RAP2A, HDGF, BEX3, PAF1, LCP2, PSMC3, UBB, STRA13, MMP9, CCND1, NHLRC1, PPP2R5B, POLDIP3, CARD10, BMP10, PILRB,
DUSP19, CACUL1, TAB2, CLPX, F2, MUC1, CDKN1B, MAPK1, S1PR2, MAP3K9, CEMIP, THPO, FGF7, ADAM17, PSMD13, BRCA1, C5AR1, RNF139, S100A9, SMAD3, BMP3, GH1, BAK1, BCL6, AIFM1,
AKAP9, CDCA2
